# decreased tibialis anterior weight

Organism: Mus musculus
Source: Mouse Genome Informatics, Mammalian Phenotype annotations of single-gene genotypes

redcution in the weight of the muscle of the shin that is responsible for dorsiflexion and inversion of the foot

Genes whose perturbation gives this phenotype (7):
- Gars1 (glycyl-tRNA synthetase 1): Gars1<C201R>/Gars1<+> PMID:19470612
- Apobec2 (apolipoprotein B mRNA editing enzyme, catalytic polypeptide 2): Apobec2<tm1Msn>/Apobec2<tm1Msn> PMID:20022958
- Selenon (selenoprotein N): Selenon<tm1.2Mred>/Selenon<tm1.2Mred> PMID:21858002
- Zfp106 (zinc finger protein 106): Zfp106<tm1a(KOMP)Wtsi>/Zfp106<tm1a(KOMP)Wtsi> PMID:26604141
- Lncpint (long non-protein coding RNA, Trp53 induced transcript): Lncpint<tm1Vlcg>/Lncpint<tm1Vlcg> PMID:25909911
- H6pd (hexose-6-phosphate dehydrogenase (glucose 1-dehydrogenase)): H6pd<tm1Pmst>/H6pd<tm1Pmst> PMID:21106871
- Mtm1 (X-linked myotubular myopathy gene 1): Mtm1<tm1Itl>/Y PMID:22068590

Identifier: MP:0009428
Synonyms: decreased TA weight; reduced TA weight; reduced tibialis anterior weight
Parent terms: is a abnormal tibialis anterior weight
